Organism: Mus musculus
Source: miEAA, NPInter precursor

microRNAs (2):
- mmu-mir-302a
- mmu-mir-208b

microRNA set: NONMMUG028867
